Organism: Homo sapiens
Source: KEA3, GTEx.coexp library
Content: genes co-expressed with the kinase across GTEx samples

Co-expressed genes (300):
ABTB1, ACSL1, ADAM8, ADGRE2, ADGRG3, AGFG1, AGTRAP, AIF1, ALOX5, ALOX5AP, ALPK1, ALPL, AOAH-IT1, AP5B1, APBB1IP, APOBEC3A, APOBR, AQP9, ARHGAP25, ARHGAP9, ARHGDIB, ARL11, ARPC1B, ARPC5, ARRB2,
BIN2, BMX, BST1, C16orf54, C19orf38, C1orf162, C3AR1, C3orf62, C3orf86P, C5AR2, CAP1, CARD16, CARD6, CARD8, CARD8-AS1, CASP4, CASP8, CCND3, CCR1, CCR2, CD300LF, CD33, CD53, CDC42SE1, CEACAM21,
CEACAM4, CFLAR-AS1, CFP, CGAS, CIDEB, CKLF, CLEC12A, CLEC4A, CLEC4D, CLEC4E, CLEC7A, CMTM7, COTL1, CPPED1, CR1, CREB5, CSF2RA, CSF2RB, CSF3R, CSGALNACT2, CTBS, CXCR1, CXCR2, CYB5R4, CYBA,
CYBC1, CYTH4, DDX60L, DENND3, DOK1, DOK3, DPEP2, DYSF, EMB, EVI2B, FAM151B, FAM157A, FCER1G, FCGR1BP, FCGR2A, FERMT3, FES, FGD3, FGR, FLI1, FPR1, FPR2, FRAT1, FRAT2, FYB1,
GAPT, GCA, GIMAP2, GLT1D1, GMFG, GMIP, GPR141, GPR65, GPSM3, H3-3A, HCG27, HCK, HCLS1, HK3, HLA-C, HRH2, ICAM3, IFITM2, IFNAR2, IFNGR1, IFNGR2, IGSF6, IL10RB, IL17RA, IL18R1,
IL18RAP, IMPDH1, IRAK4, ITGAM, ITGAX, ITGB2, JAK3, KCNE1, KCNE3, KCNH7, KIAA0825, LAIR1, LAPTM5, LAT2, LCP1, LILRA1, LILRA2, LILRA5, LILRA6, LILRB2, LILRB3, LINC00243, LINC00528, LINC00937, LINC01270,
LINC01271, LINC01410, LINC02285, LINC02288, LINC02289, LINC02908, LITAF, LRRC25, LUCAT1, LY96, LYN, MAP3K3, MAPK14, MCEMP1, MCTP2, MEFV, MILR1, MIR3667HG, MKNK1-AS1, MLKL, MS4A6A, MSL3, MXD3, MYD88, MYO1F,
NADK, NAIP, NAMPT, NCF2, NCF4, NFAM1, NFE2, NFE4, NHSL2, NLRC4, NLRP12, NME8, NMI, NPL, NRBF2, NUMB, OLAH, OSCAR, P2RY13, PEAK3, PELATON, PGS1, PIK3CG, PIK3R5, PIRAT1,
PLBD1, PLEKHO2, PLXNC1, PPM1M, PROK2, PSMB8-AS1, PSTPIP1, PSTPIP2, PTAFR, PTPRC, PTPRE, PTPRJ, PYGL, QTGAL, RAB32, RALB, RARA-AS1, RASGRP4, REM2, RGL4, RGS18, RGS19, RHOG, RIN3, RIPOR2,
RIT1, RNASE6, RNASEL, RNF149, RNF24, RP2, RPS6KA1, S100Z, S1PR4, SAMSN1, SDCBP, SELL, SELPLG, SENCR, SHKBP1, SIGLEC14, SIGLEC5, SIGLEC7, SIGLEC9, SIRPB1, SIRPB2, SKAP2, SLA, SLC11A1, SLC12A9,
SLC22A4, SLC31A2, SLC9A8, SLCO4C1, SMAP2, SNX20, SPI1, SRGN, ST20, ST8SIA4, STK17B, STX11, STX3, TAS2R40, TASL, TBXAS1, THEMIS2, TIPE2, TLR1, TLR2, TLR4, TLR5, TLR6, TLR8, TMEM71,
TNFRSF10C, TNFSF13B, TNFSF8, TPK1, TREM1, TREML2, TRIM25, TYROBP, UBR5-DT, UNC13D, USB1, USP15, VASP, VAV1, VENTX, VIM-AS1, VNN2, VSIR, WAS, XPO6, ZBTB34, ZDHHC18, ZNF230, ZNF467, ZNF746

Kinase: IRAK3 (interleukin 1 receptor associated kinase 3)
